Organism: Mus musculus
Source: miEAA, miRTarBase mature

microRNAs (1):
mmu-miR-124-3p

microRNA set: Lrrn2
